GO term: lipid hydroperoxide transport
Species: Gallus gallus
Database: Gene Ontology annotations
Description: The directed movement of a lipid hydroperoxide into, out of or within a cell, or between cells, by means of some agent such as a transporter or pore.
Identifier: GO:1901373
Parent terms: is a lipid transport
Aspect: biological process
Evidence codes: IEA electronic annotation

Genes annotated directly (1):
- SCP2 (sterol carrier protein 2): involved in, IEA
